Organism: Homo sapiens
Source: Harmonizome dataset GO Molecular Function Annotations 2025
Set type: molecular function
Association: gene-molecular function associations from curated gene annotations
Measurement: association by literature curation

Genes (9):
- BRIP1 (BRCA1 interacting DNA helicase 1)
- DDX11 (DEAD/H-box helicase 11)
- DNA2 (DNA replication helicase/nuclease 2)
- ERCC2 (ERCC excision repair 2, TFIIH core complex helicase subunit)
- HELB (DNA helicase B)
- IGHMBP2 (immunoglobulin mu DNA binding protein 2)
- PIF1 (PIF1 5'-to-3' DNA helicase)
- TWNK (twinkle mtDNA helicase)
- ZGRF1 (zinc finger GRF-type containing 1)

Gene list: 5'-3' DNA helicase activity
Catalysis of the unwinding of the DNA helix in the direction 5' to 3'. (Gene Ontology, GO_0043139)
Link: http://amigo.geneontology.org/amigo/term/GO:0043139
